Organism: Mus musculus
Source: Alliance of Genome Resources disease annotations
Evidence codes: IEA electronic annotation; TAS traceable author statement

Associated genes (1):
- Nbn (nibrin): implicated, TAS (Nbn<tm1Jpt>) PMID:11967151; TAS (Nbn<tm1Xu>) PMID:11889050; TAS PMID:15668392; 3 more | implicated via orthology, IEA based on NBN (Hsa)

Disease: Nijmegen breakage syndrome
A syndrome characterized by chromosomal instability, microcephaly, growth retardation, immunodeficiency, cellular hypersensitivity to X-rays, and predisposition to cancer that has material basis in homozygous or compound heterozygous mutation in NBN on chromosome 8q21.3.
Identifier: DOID:7400
Synonyms: ataxia-telangiectasia variant 1; ataxia-telangiectasia variant V1; At-V1; autosomal recessive nonsyndromal microcephaly with normal intelligence; Berlin Breakage Syndrome; Immunodeficiency, Microcephaly, And Chromosomal Instability
Parent terms: is a autosomal recessive disease; is a syndrome; is a DNA Repair-Deficiency Disorders
